microRNA set: ACCAUCG
Species: Homo sapiens
Database: miEAA, miRBase Seed family mature

microRNAs (1):
hsa-miR-181c-3p
